Organism: Arabidopsis thaliana
Source: Gene Ontology annotations
Aspect: biological process
Evidence codes: IBA biological aspect of ancestor; IDA direct assay; IGI genetic interaction; IMP mutant phenotype

Genes annotated directly (5):
- A/N-InvA (Plant neutral invertase family protein): acts upstream of or within, IMP PMID:21441406 | involved in, IBA
- CINV1 (cytosolic invertase 1): acts upstream of or within, IDA PMID:17220200 | involved in, IBA
- CINV2 (cytosolic invertase 2): acts upstream of or within, IGI with CINV1 PMID:19470642 | involved in, IBA
- cwINV4 (cell wall invertase 4): acts upstream of or within, IMP PMID:19861655 | involved in, IBA
- INV-E (alkaline/neutral invertase): acts upstream of or within, IDA PMID:20304912 | involved in, IBA

Genes annotated directly: involved in, IBA (9):
- AMY1 (alpha-amylase-like protein)
- A/N-InvB (Plant neutral invertase family protein)
- INVH (invertase H)
- A/N-InvC (Plant neutral invertase family protein)
- AMY3 (alpha-amylase-like 3)
- A/N-InvF (Plant neutral invertase family protein)
- CWINV2 (cell wall invertase 2)
- AMY2 (alpha-amylase-like 2)
- A/N-InvD (Plant neutral invertase family protein)

GO term: sucrose catabolic process
The chemical reactions and pathways resulting in the breakdown of sucrose, the disaccharide fructofuranosyl-glucopyranoside.
Identifier: GO:0005987
Synonyms: sucrose breakdown; sucrose catabolism; sucrose degradation
Parent terms: is a sucrose metabolic process; is a disaccharide catabolic process
